# SLC15A4

Organism: Homo sapiens
Source: miEAA, miRTarBase mature

microRNAs (7):
- hsa-miR-124-3p
- hsa-miR-151a-5p
- hsa-miR-186-5p
- hsa-miR-302b-5p
- hsa-miR-302d-5p
- hsa-miR-4668-3p
- hsa-miR-548c-3p
